# nuclear division

Organism: Candida tropicalis MYA-3404
Source: Gene Ontology annotations
Aspect: biological process
Evidence codes: IEA electronic annotation

The division of a cell nucleus into two nuclei, with DNA and other nuclear contents distributed between the daughter nuclei.

Genes annotated directly: acts upstream of or within, IEA (4):
RSR1, VPS34, SEP7, INT1

Further genes annotated to more specific terms (11):
- CTRG_05256 (uncharacterized protein)
- TEM1 (Ras family GTPase)
- GIN4 (protein kinase)
- HIR1 (Hir1p)
- MAD2 (spindle checkpoint protein)
- DLH1 (recombinase)
- ESP1 (separase)
- CSE4 (centromeric DNA-binding histone H3-like protein)
- CDC15 (serine/threonine protein kinase)
- YCS4 (condensin subunit)
- CAC2 (Cac2p)

Identifier: GO:0000280
Parent terms: is a organelle fission
Child terms with annotated genes: meiotic nuclear division (1); mitotic nuclear division (10)
